Organism: Homo sapiens
Source: Harmonizome dataset CTD Gene-Chemical Interactions
Set type: chemical
Association: gene-chemical associations by manual literature curation
Measurement: association by literature curation

Genes (11):
- BAX (BCL2 associated X, apoptosis regulator)
- BCL2 (BCL2 apoptosis regulator)
- CASP3 (caspase 3)
- CASP8 (caspase 8)
- CASP9 (caspase 9)
- CAT (catalase)
- FAS (Fas cell surface death receptor)
- MAPK1 (mitogen-activated protein kinase 1)
- MAPK3 (mitogen-activated protein kinase 3)
- NFE2L2 (NFE2 like bZIP transcription factor 2)
- PARP1 (poly(ADP-ribose) polymerase 1)

Gene list: cadmium telluride
Link: http://ctdbase.org/detail.go?type=chem&acc=C028337
